Organism: Danio rerio
Source: Alliance of Genome Resources disease annotations
Evidence codes: IEA electronic annotation

Associated genes (1):
- rb1: implicated via orthology, IEA based on RB1 (Hsa)

Disease: familial retinoblastoma
Identifier: DOID:4648
Synonyms: familial retinoblastomas; hereditary retinoblastoma; hereditary retinoblastomas
Parent terms: is a retinoblastoma
